Organism: Homo sapiens
Source: Harmonizome dataset GO Molecular Function Annotations 2023
Set type: molecular function
Association: gene-molecular function associations from curated gene annotations
Measurement: association by literature curation

Genes (8):
XXYLT1 GXYLT2 POGLUT1 LARGE1 POGLUT2 GXYLT1 POGLUT3 LARGE2

Gene set: xylosyltransferase activity
Catalysis of the transfer of a xylosyl group to an acceptor molecule, typically another carbohydrate or a lipid. (Gene Ontology, GO_0042285)
Link: http://amigo.geneontology.org/amigo/term/GO:0042285
